Organism: Homo sapiens
Source: Gene Ontology annotations
Aspect: biological process
Evidence codes: IDA direct assay; IEA electronic annotation

Genes annotated directly (1):
- SLC61A1 (solute carrier family 61 member 1): involved in, IDA PMID:21464289; IEA

GO term: molybdate ion transport
The directed movement of molybdate (MoO4 2-) ions into, out of or within a cell, or between cells, by means of some agent such as a transporter or pore. Molybdate is the bivalent anion derived from molybdic acid.
Identifier: GO:0015689
Parent terms: is a inorganic anion transport
